Gene set: nos2
Species: Homo sapiens
Database: Harmonizome dataset GeneRIF Biological Term Annotations
Description: nitric oxide synthase 2, inducible. Nitric oxide is a reactive free radical which acts as a biologic mediator in several processes, including neurotransmission and antimicrobial and antitumoral activities. This gene encodes a nitric oxide synthase which is expressed in liver and is inducible by a combination of lipopolysaccharide and certain cytokines. Three related pseudogenes are located within the Smith-Magenis syndrome region on chromosome 17. [provided by RefSeq, Jul 2008] (NCBI Entrez Gene Database, 4843)
Set type: biological term
Association: gene-biological term associations from literature-supported statements describing functions of genes
Measurement: association by literature curation

Genes (23):
FOS AKT1 PTGS2 PRKCZ RELA EGFR IRF6 ADAMTS4 ADRM1 IL10 STAT1 NOS2 TLR4 TIMP1 LYRM9 NFKB1 NOS1 TP63 NOS3 PDZK1 TNF HMOX1 GSDMB
